Organism: Homo sapiens
Source: miEAA, miRTarBase mature

microRNAs (41):
- hsa-let-7g-5p
- hsa-let-7e-5p
- hsa-let-7d-5p
- hsa-miR-6801-5p
- hsa-miR-4763-3p
- hsa-miR-4756-3p
- hsa-miR-6722-3p
- hsa-miR-6845-3p
- hsa-miR-6833-3p
- hsa-miR-708-5p
- hsa-miR-28-5p
- hsa-miR-98-5p
- hsa-let-7i-5p
- hsa-miR-1909-3p
- hsa-miR-124-3p
- hsa-miR-4458
- hsa-miR-4768-5p
- hsa-miR-4731-5p
- hsa-miR-3160-3p
- hsa-miR-4500
- hsa-miR-3974
- hsa-miR-532-3p
- hsa-miR-488-5p
- hsa-miR-7704
- hsa-miR-6809-3p
- hsa-let-7a-5p
- hsa-let-7b-5p
- hsa-miR-3919
- hsa-miR-6873-3p
- hsa-let-7c-5p
- hsa-miR-4713-5p
- hsa-miR-4257
- hsa-miR-2116-3p
- hsa-miR-7155-5p
- hsa-miR-6847-5p
- hsa-let-7f-5p
- hsa-miR-150-5p
- hsa-miR-3139
- hsa-miR-320e
- hsa-miR-1207-5p
- hsa-miR-1226-3p

microRNA set: TUBB4A
